Organism: Caenorhabditis elegans
Source: Alliance of Genome Resources disease annotations
Evidence codes: IEA electronic annotation

Associated genes (1):
- nas-39 (Zinc metalloproteinase nas-39): implicated via orthology, IEA based on TLL1 (Hsa)

Disease: atrial heart septal defect 6
An atrial heart septal defect type 6 that has material basis in heterozygous mutation in the TLL1 gene on chromosome 4q32.
Identifier: DOID:0110111
Synonyms: ASD6; atrial septal defect 6
Parent terms: is a autosomal dominant disease; is a atrial heart septal defect
